# ESR1

Organism: Homo sapiens
Source: Harmonizome dataset ChEA Transcription Factor Targets
Set type: transcription factor
Association: target gene-transcription factor associations from low-throughput or high-throughput transcription factor functional studies
Measurement: association by data aggregation

estrogen receptor 1. This gene encodes an estrogen receptor, a ligand-activated transcription factor composed of several domains important for hormone binding, DNA binding, and activation of transcription. The protein localizes to the nucleus where it may form a homodimer or a heterodimer with estrogen receptor 2. Estrogen and its receptors are essential for sexual development and reproductive function, but also play a role in other tissues such as bone. Estrogen receptors are also involved in pathological processes including breast cancer, endometrial cancer, and osteoporosis. Alternative promoter usage and alternative splicing result in dozens of transcript variants, but the full-length nature of many of these variants has not been determined. [provided by RefSeq, Mar 2014] (NCBI Entrez Gene Database, 2099)

Genes (2253):
FAIM VWF CNST LPP NAV3 TET2 HMGCLL1 WT1 NOG AP5S1 SEMA5A TANC1 GAREM1 LRIG3 CLEC16A IGSF10 BARX2 PCP4L1 LZTS2 NXN AEBP1 CHD9 AVP KLF2 HS3ST5
WDR81 PID1 FBF1 ADAM24P DAB2 CXCL12 KIF5C CRY1 EMILIN2 PTDSS2 CPLX2 DPP6 GGT5 C1QTNF6 CACNG6 B3GAT1 STAC2 CARD11 FCER1G LTO1 ABAT LRFN2 ANKRD44 MRPL19 PPARGC1A
GRK3 CCDC69 CYP2A7 DDAH1 UTS2 COQ8A ZNF503 ZNF566 TCEAL9 LGALS9 ISOC1 CPN1 NEK10 WDR26 CYTH3 GALNT11 BAIAP2L1 HOMER1 YPEL2 CHRM3 ADORA1 LSM10 ETFA COL4A6 RCAN1
SLCO2A1 TMEM121 GULP1 ATP1B1 IGFBP1 PLAC1 CYSRT1 GPRC5D SIK1 MAP2K6 GAL3ST1 ID4 SEMA3F S1PR5 DHCR24 P2RX4 NTN1 ARRDC2 COL8A1 FEZ2 PER1 AR POLR1F TNFAIP2 ABR
DLC1 MAML3 SIGMAR1 RBM4 SPRING1 ZNF385A CGN PRXL2A SIPA1L1 PEX26 SLITRK4 SCGB1A1 SAA1 MINAR1 ABCD4 ATP10A PWWP2B PXYLP1 LYN TOP1 RAB2A CLIP1 SAMD4A PTGFRN PLEKHB2
SPRED1 COXFA4 NARS1 DRC2 GDF15 ZKSCAN2 GPR22 NOTCH2NLA HRAS RNF5 MYH9 SERPINA6 CDKAL1 SYT6 SEMA6A HGD FOS WNT9B FN1 PIM1 LCAT SNAI3 MTNR1B MCU H3-4
GPR149 BNC2 KCNQ5 PROC AHCYL2 RASGRF1 TENT4B ANK3 PSMC4 CUEDC1 CSNK1G2 TUFT1 ADAMTS18 KCNE4 ERC1 UBE2R2 MGA CROT ST3GAL3 MAST4 DNAH11 LIMA1 ZDHHC16 HAL CTU1
MALL KXD1 SDC3 F3 MED13L PROK2 PLK3 FOSL2 FNBP1 LRCH3 CBX2 IRF4 EMB GJB1 NUDT7 MYO6 GPT2 LRRC69 MYH10 TTC14 TNRC18 GINS3 PROS1 SSR3 SLC7A11
CCDC63 DGKD ITGB5 AHNAK BCL6 ITGA9 SCGB3A1 ARHGAP12 PCTP FAM110C BFSP1 SLC17A1 CAMK2D MAPT LOC145837 BST2 CERK CLCA2 NBPF15 ABCA4 KAT2B PRIMA1 GPR65 S1PR1 EFR3B
GPLD1 DNASE2B PLAC8 GPRIN3 LMCD1 SLC27A6 MASTL RXFP2 CACNA1D AK5 TAMM41 CLSTN1 NEDD4L SYT1 C2CD2L ABCC5 CACNA2D2 CAPN5 SEC24B HSF2 ARHGEF10L RB1 NLN SEMA3E THAP1
PGR PRKCA PKNOX2 FADS2 ARMC2 RFC5 UNC13D CMAS ALDH3B2 PNOC SRSF2 PRPS2 EFHD1 PDP2 LNPEP TENM2 CYP1B1 NUP155 APTX CNTNAP1 TEF SOD1 WSCD2 HIBADH CD55
RASSF8 SLC16A10 SAXO1 DDC MEX3C PJA2 HYAL1 DNAJC11 IKZF2 SLPI LRRC61 MEGF11 MKLN1 RMND5B FXYD7 SLC25A36 DLG5 PLEKHH2 LARGE1 PMEPA1 PLEKHA7 TM7SF2 TPST1 TEC SEC24D
CEP128 ELL2 SERBP1 PPIA ABCB11 NT5C2 CYP4A11 GALM CHAT FOXB1 PTGFR CLDN9 SLX4IP HS6ST2 HRH1 HCAR1 SOCS7 ARSG NSMF IFNK PTPRM AGTR2 CCDC171 JAG1 RRBP1
FAP PISD CCDC71L CUBN HHAT CRADD PDCD10 TM4SF5 CLCF1 F11R TBL1X NCOA2 APBB2 LAX1 ADH7 GPC6 CCNI LHFPL2 KIF1B NBEA PHACTR1 RAB31 GLCE SHISA3 ENC1
PROM1 ZNF827 QTGAL SLC38A3 VEPH1 EGFL6 PKIG TNFRSF12A PRPF6 MDFIC PITPNB CHMP1A IGSF3 SYTL2 THSD4 PHAX H4C14 PABPC1 CLEC14A EBAG9 FAM174B FLVCR2 SKAP2 PHF5A FOXN1
TCOF1 ACOX1 CTSD ENSA UST NPLOC4 ABCB1 MYOCD SEC14L2 ELOVL6 SASH1 EML4 VASN ITPR1 LRPPRC ACOT2 MBP TENM3 SERPINA1 ZNF804A CYP4F8 TBCE ACADM B2M PCNX1
GNPNAT1 CBS PRKAR2A OXA1L KLC1 TNR CLPSL2 SLC7A14 CDCP2 ADGRA1 GPX4 WEE1 HAND2 LONP2 CD83 PTPRG PAH NKIRAS1 PELO PMPCA SH3GL2 PAWR BCAS3 TMEM174 G6PC1
BBOX1 NCOR2 TMEM87A FLRT2 COL8A2 YTHDC1 CABIN1 SCML4 SGMS1 XPNPEP1 PDE2A SLC27A2 WNT10B KYNU HMBOX1 JPH4 RNF7 ID2 NPAS2 SPN MAP4K4 DAPK1 KLF10 LNX2 DHX35
SERPINA11 TRPC7 PAPSS1 ZMAT4 AKR1A1 NLRP3 ATF3 ZFPM1 HNF1A RXRB NR3C1 SLC22A1 EEF1B2 ZBP1 ISLR ATP5MG CITED2 EFCAB3 ADGRD1 ADAMTS5 TMPRSS2 FMNL2 MPDZ PCYT1A MBNL1
SPRED2 ATP6V0A4 INMT PTGDS HNRNPLL IGF1 PLEKHG1 ARHGAP42 FKBP4 RALGPS2 MTCL1 SPON1 SLIT2 MTA1 SLC39A8 PALM2AKAP2 VAMP5 MAP3K7 PPP1R21 SLC35D1 ARID1B ACTB MACF1 THADA LUZP1
MMD FRAT2 TCF12 MTUS1 DST DGKI TNFSF10 GLRB ROBO2 POLRMT MYO5C ID3 OPTN SREBF1 FER SDC4 COX6C MYEOV STUB1 FHIP2A MYH13 RABGGTB FAM114A1 IL33 NEXMIF
RESF1 NDRG1 DEDD TMCO4 LTA4H PDCD1LG2 ENG VPS37B GAS5 FMC1 MYBBP1A THEMIS IDH1 GCLM METTL2A ESR1 SEL1L3 GTF2IRD2 NKAIN1 KRT23 CORO2B SCARA5 ERLIN2 SMAD7 ASIC2
TOP2B SLCO2B1 STAT3 CCDC68 SLC45A1 MRPS22 AMPD3 SOX11 COL6A1 MRPL22 RNF144A CDK14 XPR1 MTSS1 EXOC4 BCL9 CELF2 PRDX6 TSC22D3 TPD52L1 NBPF1 SEMA4G ADAMTS3 CDH11 COPS8
ABCB6 NR2F6 BCAS1 PTPN14 LEPR IER3 NT5C1B TP53 HIVEP1 LUM BTG1 GUCY2GP MAPKAPK2 PHF21B NHS DCUN1D4 BPIFC MRFAP1 FAAH TAGAP MYRIP MIDEAS PARD3 ARHGAP28 AHCY
MRPL43 PARD6B EFNA5 H2BC8 H2AZ1 TMCC3 DHRS3 SFXN2 DUSP16 KRT8 PCSK6 PSMD7 COBL NEIL2 MED24 ACOT4 GTF3C4 TSPYL1 GPRC5C GOLPH3L HMGN3 P2RY14 LCN2 RAP1GAP2 TRPS1
TCF4 RGS3 TAS2R1 PTPN1 ACTN1 DMGDH TECTA NAGLU TMEM229A ZC3H12C BNIP1 PRKAB2 ATP12A HIVEP2 MAT1A CAPN8 RFTN1 PEX14 SPPL2A MAP6 BIK SIRT7 SALL1 GATA6 GRIA4
EVL BMF PIK3AP1 KCTD4 TFF1 IRS2 ZNF423 OSBPL7 CES3 PRKAR2B TGM6 DGUOK RNF182 ATP2B1 ABL1 JARID2 CA8 UBL3 B4GALT5 UBE2V1 GALNT16 GLB1L2 PGRMC2 PCOLCE2 AKAP7
SH3GLB1 CCDC141 ADIPOR2 LRRC52 PTPRU AS3MT IGDCC4 KNG1 SERPINE2 XRCC5 SERPINA3 SNAPC3 UMPS CRABP2 OR13C8 PLSCR1 CCDC117 ICAM3 GAL3ST4 SLC31A1 BANP SF3B1 ATP8B1 ELL GBE1
ABHD11 NDST1 B4GALT1 GATA1 RB1CC1 SLC2A1 ZFAND3 CDKN2AIP ATG3 PRKCE GALNT17 KDM2A EIF3L C12orf71 SLC24A3 EPS15 NUP210 TMT1A TRIM52 GPR37L1 DEPTOR TTLL2 A1BG SLC44A1 PDE11A
IGSF8 LBH MR1 GPHN HOXA10 IL1R2 HABP2 LY86 FAM53B CD44 PGF DHRS7 APCDD1 LTF CLDN10 KMO CLDN23 SLC25A33 SLC30A5 MORN3 TCF21 OVGP1 KCNG4 PTPN22 SMARCA4
SUCLG2 HSPB8 GLI3 FMOD GRIK3 PLSCR2 MAF RPS27L TWSG1 HOXC6 PI4K2A PRRG1 GADD45A CS C1QTNF7 STC2 RAB26 PLSCR4 HTR2A RBMS3 C3 SH2D4A LRTM1 APPBP2 TIA1
NFATC2 SLC8A1 ZNF704 ST3GAL5 SOX5 TRIP10 NT5E NFE2L2 PKN1 ACTN4 RCAN2 KCNMA1 SNN ANKRD50 CSRNP1 IGFBP4 AKAP1 PTK7 NR0B2 AKNAD1 EGFLAM CAP2 RERE LGALS8 PRKD3
ZBTB40 ABCA8 ANKRD13D LSM14A PANK1 RBM25 RAPGEFL1 NFE2L1 MGST1 FAIM2 SSH1 IMP4 PLEKHA2 CRTC3 GPT IKBKG SNX24 MCM3 TYW1 HSD17B8 ACOX2 TLE4 NDUFS2 SH3BP4 SEL1L
CTC1 PGRMC1 SMAD5 PLG NSMCE1 KIF3B QPCT MAB21L2 RAD51B SLC16A2 OXTR IRF2BP2 HDAC11 HMGCL PGM5 EIF3C CNR1 SS18 OR6B3 TRERF1 TLL1 ABCG2 IFRD2 MPPED1 ACSL5
PPL ETFB NDRG2 AP3S2 GREM2 PANK2 ARHGEF3 MB PHLPP1 GK2 NID2 ZNF587 CSRNP3 PI15 GEMIN5 ANKRD28 SLC16A9 MOCS1 PDE10A CHUK CFAP161 ROR2 ECI2 GCAT RNPEP
GAS7 UBXN2A LINC02875 ARHGEF17 PCSK5 CRP KIAA0513 FRMD6 MICALL1 PDE3A TMED10 MLF2 ABHD12 COLEC10 GREB1 PBX1 CIMIP1 SFRP1 FYN NUAK1 SLC16A6 CCR6 TACR1 EDN1 LTBP1
COL15A1 NUDT12 ETNK2 CYP1A1 TMEM86A SRGN FXR1 KDR CACNA2D3 PTOV1 MYF6 CTR9 FGF9 EGFR NBN PRDM2 SPO11 SYT12 S1PR3 CREBL2 MTDH TNIP3 LYST ANTXR1 SPIRE2
ZNRF1 GRIK4 CCDC6 CBL TNK2 GLIS3 PHF14 PLA2G6 SIAH1 ANO6 STC1 ABCD2 AP3B1 DCDC2 PTGES CAV2 NEK7 SMPD3 SERPINB9 INF2 AHCYL1 VCL STAT2 CYP2B6 H3-3B
GUCA2B APOF UBR5 COL6A3 E2F3 DLGAP1 ZC3H7B SFTPB SORCS2 SLC25A12 METTL24 FNDC10 MAP2K4 MYOF TEAD2 ELMO1 PPM1H DPF3 PTPA ATG7 MYO5B FHL2 FAHD2A ENPP2 NBPF10
FGB RGS6 FNDC3A MAX ULK4 PRDM1 SNX3 ZCCHC8 LRRC8E DOCK7 EXOSC8 VPS13B BANF2 SPSB1 ZEB2 TDRD1 ZNF217 MAPK14 CASP8AP2 SERPINE1 GALNT7 TNFRSF11B RABGEF1 ST6GALNAC6 PRELP
RBPJ LHX6 NCKAP5 ASB16 CRYL1 ROCK2 LEKR1 HPGD RUNDC3A LEMD1 CCL28 LMOD3 ONECUT3 SYNJ2 NNMT AKT2 SCYL1 PATJ SNED1 RAB9A BRIP1 TGFA UROC1 EFEMP1 ADH4
BIRC5 PRSS23 SRGAP1 MRC2 STAT5B DRC11 PRUNE1 LRCH1 RPS23 CAMK1G LEF1 SLC19A2 ANKFN1 HOXC10 FBXO32 GHR ZNF507 COL6A2 DACT2 COL4A2 SLC22A6 PSD2 THBS4 ZC2HC1C IL17RA
OFCC1 RAB44 ITIH2 PARP16 SDS TRIP4 GDE1 ALCAM TMEM247 PPIAL4A CXCL9 SCUBE1 ARHGEF19 TUBA1C POLR1D MAP2K7 USP4 SLC28A3 SETBP1 TRIM55 RPS16 PAK2 TRIM11 ETNPPL AK3
MPZL2 EXT1 FOXJ3 SLC35F3 DYRK2 LGI4 ARHGAP31 RASSF3 FZD8 LBP PDZRN3 IQSEC3 GSE1 PRRX1 TREH POSTN MICB DOCK9 MOV10 AFF1 UTRN ANXA11 MME COL26A1 POTEB
PRKAG2 LOC284912 ZNF525 WBP1L PTPRD IRF2BPL CRLF3 DCN GNGT1 KLF3 CORO2A SLC12A4 SLC22A4 ANGEL1 GRAMD1A HSD11B2 LRRC17 AK2 HEY2 TBX3 CLMN GALNT15 ZNF600 PLCL1 ITGA10
FGD6 ARL3 NFIL3 SMAD1 ATP8A1 SGK3 ZNF536 ZC3H4 HSD17B2 RPS3 ERMP1 BBC3 ZNF366 PDCL3 TNKS2 ZNF341 ADD3 GRHPR AGPAT1 ZMYND8 HMCN2 ARFGEF1 SULT1A1 DNAJB6 HNF4A
KLHL26 SYNDIG1L SAA4 CCDC57 LRATD2 DSC2 MNMIP1 CCDC125 CD180 POMGNT2 RGMA AMOTL2 FAM219A SVIL TWNK RET GNA14 DUSP12 KRT19 NFIC SLC26A8 ABCG5 CPEB4 GLCCI1 ANXA2
RGPD5 SELENOK RNF207 TSPAN3 SCAP CRISPLD2 IL1R1 ZBTB20 OTOS ADAMTSL1 PCK1 FGG PHLDB1 SEC14L4 NKAIN3 FCGRT SPINK7 RCHY1 ADGRF1 SMG6 SORBS3 TCF23 ERN1 HDIP1 ECE1
LY6G6E VCPIP1 BRF1 DYNC1I1 NECTIN3 TACC1 ZNF358 SLC25A42 DCLK1 ANXA3 IGFBP3 GPR83 SHLD1 VPS37C IFT122 NUP58 SEMA4B SPTY2D1 PGS1 LARS1 SAA3P TIAM2 TNS1 ACLY HJV
C6orf141 SLC22A23 CYP3A5 NEK9 TSGA13 C1orf210 KSR2 ENTREP1 SENP6 PEMT ALDH2 RHOB SPOCK1 STK35 TRIM72 PELI2 ACACA PMCH EPHA2 WWP1 FMNL1 FSTL4 LSM4 SMYD3 RARB
NDUFS1 ABLIM1 RNF144B H2AC21 MFN1 SH3BGRL NAA80 ARHGAP20 KALRN CDC14A RTN4 SDSL DENND2C ADAMTS19 GLA ATG4C WHRN PIM3 LDLRAD4 PPIB MAML2 COX7A2 KCNT2 EEPD1 GFOD1
KDM7A CMKLR1 ANKRD30B ITGB1 GOT1 PROZ FAM20B VTCN1 ABCC3 SMCO4 CERT1 PKDCC OPCML ICAM4 ACAP2 TTR GPR157 UOX BRCA1 RASGEF1B GPM6B PPP1R3C ABHD2 SCNN1B KIRREL3
MAP6D1 PPARA ASAP1 EPB41 TOMM40L SLC9A8 CCDC83 MAMDC2 LDB2 AGT ATP6V0C ELF3 PRKCZ DESI2 HUNK HS3ST3A1 PLCE1 SPINK14 LIMS1 NVL MGMT LRP4 NBPF8 FAH MICOS10
TMPRSS11E BICC1 PADI2 TUSC1 ZNHIT6 KIFC1 COMMD10 CSTPP1 RECK RRAS2 TRAF3IP2 C8orf34 SERF2 PCNX4 RAPGEF4 CDC7 HDAC8 SYNPO RPS6KA3 CHST9 EXOSC2 FRG1 MINAR2 CASP7 RBP2
LGR6 SMARCD3 PCNX2 XBP1 ENAH MREG PREP FAM117B ZNF552 NGEF CYP17A1 POLR3B SLC25A26 NRG1 IRX5 ESR2 KANK1 ERCC6L2 BMPER EPS15L1 KPNA2 DPAGT1 GNE RUSC2 TMEM106B
NEGR1 SSBP1 ST3GAL1 P2RY2 TMEM45B ARGLU1 KIFAP3 SPTLC1 N4BP3 CTTNBP2NL FBN2 RDH5 RHOBTB1 FGD4 DNM3 NFKB1 GFRA1 SULF2 HOXD8 CEP162 ENPP6 LRRC49 ZNF146 EPB41L2 LYPLAL1
TACC2 FBXW7 SLC25A13 CNGB3 PRKD1 PELP1 CRMP1 KIAA1614 CUX1 SLC26A7 RSPO3 MYCBPAP SMARCA2 PALS2 ALG14 ACAA2 DOCK4 MOCS2 GXYLT2 ITPRID2 EOLA1 FANCD2OS KIFC3 IER2 GATD1
CPSF6 HSF2BP CTLA4 COX7A2L EMCN PRL MC2R EDEM1 DSTN NT5M TRIQK PKNOX1 INHBB RAB6B B3GALT1 FLNB LOC441956 TBC1D4 TMEM131L DAP CAPN13 GLIS1 HIF1A MBD3L2 XDH
DRD3 TENM4 FOXO1 RYR2 STK3 CA3 PAG1 EPAS1 SCARB2 KCNH2 RPE CLXN TTF2 TMEM185A HES1 PKIB RASA3 ECM2 STK24 CTDSPL FSTL1 SEPHS2 SEMA3C GDF5 FMO2
SLC39A7 SOX3 MIA2 LAPTM4B ZP1 PTBP2 SMOX SYTL4 CRYBB3 ACTBL2 IGF2R NAGS PICALM TMEM50B PIP AGR3 YBX3 ARHGAP18 OSBPL1A TMTC2 ATP2B4 WIPI1 POPDC3 DDHD1 DIPK1A
PPP1R12A RORA SAA2 CYP26A1 SLC12A8 WWP2 CD86 LEAP2 NHEJ1 FAM86C1P EDNRB CALCR HDAC7 GC KRT13 ITGA2 CXCL1 CBFA2T3 PPP1R2 C1QTNF3 SLC35C1 HDHD5 PSEN2 TARS1 ERC2
CA13 GAB2 ZCCHC10 LITAF OSGIN1 F2R NTF3 LAMA4 FOXP1 USP10 FGF18 ZC3HC1 AFAP1 CTSB MLXIPL TTC27 SH3BP5 PPP1R12B HAGH NFKBIA COMT CD81 PARP8 ERVW-4 FAM3B
CYP2R1 PTPRS EEF2 LIPC B3GLCT DYM TFF3 TNS3 EFNA1 NMUR2 MTHFD1L USP7 TUBB8 ZNF281 FAM163A CGNL1 TBC1D22A PPCDC ZFP36L1 KLKB1 COL4A4 SALL4 FBXW8 GRAMD2B ADGRG1
OGN DNM3OS RBBP8 ZHX3 PLD1 FNDC4 TTPA SOX7 HYAL3 AMBRA1 KAT6B MEGF9 LRG1 PITRM1 PAPPA2 MAP3K20 PTBP1 JAK2 LOXL2 RAB43 ANPEP NMNAT2 BCL7B CHD1L SLC40A1
MDM2 ENO1 SGIP1 SLC7A8 SNX29 SCARB1 RARA UGT1A10 KIF26B DENND2A MUSK MKNK2 IL17RD KHDRBS3 CDH13 CMIP PRKCD PITX2 KRT86 ART3 KCTD15 HSD17B11 CMSS1 VKORC1 RSAD2
AKAP13 IKBKB THRB CPXM2 ADAMTS2 STXBP6 LIMS2 PRLR RABEP1 RUSF1 RHBDD1 SLC35F1 PNPLA7 INTU NQO2 SERPINC1 CPED1 PANK3 ROR1 FXN ARFGAP3 STMND1 PGGHG MYBPC1 FREM2
FNDC3B GPR39 FUNDC1 BMP7 HERC1 ZNF611 ADH1A CASZ1 LECT2 MAOA CFAP141 PDHA1 EPC1 ACSL1 ADRA1B PRKCB RHOH ARG1 CSF3 NRAP CSDE1 SH3GL1 TERT CSMD2 C9
ADGRG2 ZNF496 ANO1 AFF3 SLC44A3 NEK8 THOC2 BACE2 FGF2 CLIC4 PLEKHF1 DNAJC12 CPQ AGO2 RFC1 KRR1 SCD5 PLIN2 PLEKHG3 RNLS ABCC11 RHBDL2 EPRS1 FBXO7 FXYD6
QPRT MICAL3 MRPL33 CKB ANTXR2 EPM2A EDA2R PLEKHA5 KCNMB1 ACOX3 TMOD1 BAHCC1 ETL4 RBMS1 MOB3B DGLUCY IRAK2 C1orf21 STAG1 ANGPTL4 ATP2C2 TGFBR3 KATNAL1 PIGB TAT
GRAMD1B RGS7 LDAH ASGR2 MARK1 TEFM OGA SLC38A1 TWIST2 TEAD1 ASPA NBPF20 ITIH1 PCCA FBXO31 ZSWIM2 RPH3AL BLNK CTIF IL17D KHK GCLC PADI1 EGR3 IMMP2L
PDE4D ANKRD55 USP24 MAN1A1 GNG2 PARVA KAZN PIGP CYRIA FBXL7 NXPH3 CDKN3 USP1 NBPF14 TMEM266 PDE4C PRF1 PDZK1 MAP4 PDE8B GMFB AFAP1L2 PLEKHA6 SGK1 DHX40
LIMD1 MYOT ZDHHC1 TFAP2C ZNF529 RPRM SHPRH RCN1 PSMA1 GALNTL6 RNMT EI24 TMEM255B MIDN HBEGF PDK4 NKD2 GYPC SPOP RAB30 CDCA7 CEMIP ADAMTS6 DUSP26 TCF7L2
RFX3 ARHGEF12 FABP9 GPR156 SLC13A4 CDC42EP1 A4GALT GSTA1 HIPK1 AGR2 STK39 JUNB COL3A1 CALML5 CD1D RGPD6 MAPKAP1 VPREB3 VEGFA CPT1A P3H2 NQO1 TSHZ2 BSG MYOM2
BTBD3 BTBD10 ADCY5 PALLD OXT GPX7 GPD2 SPRY2 TFAM BTBD9 CCN5 FRZB CYP21A2 MYD88 MYT1L RNASE11 SH3PXD2A GAS6 EGR2 PDE7B CEP120 CCNH CDON RAD51D EDNRA
PRICKLE1 RORC NR1H4 SYTL5 SMOC1 GSX1 CRCP NAT2 EIF3D ASPG TP53I11 ECHS1 REEP5 PFKFB3 CRACDL MOXD1 CDH12 ANXA6 F12 EIF2S2 TP63 SLC33A1 SPTLC2 MRPS18A COL6A5
PPFIBP1 FARP1 FHIT ADCY2 SLC38A12 ARPP19 HTRA1 CCDC80 KRAS ADGRG6 ACOXL RS1 ARID2 UBE4B UGP2 CERS2 CALM1 GDF10 EMILIN1 SAR1B ADAMTSL3 RWDD3 CREB1 TLE3 MYO1E
PLEKHA8 TMEM14C LNX1 HOXC13 ADGRE5 NRXN3 PXDN MLPH SRGAP2 CLPX NBPF3 CLMB CRAT BCAM SIRT3 ZNF608 RXFP1 RALY EEIG2 DLL1 CALML4 DSCAM INTS13 SLC25A15 OLFML1
PPP2R5A ISG20 MAGI1 ZBTB7C MS4A7 COL1A2 UBB ARRDC4 RAP1A ACO2 COL23A1 MEIS1 SMOC2 TMEM260 CD320 SC5D RAI1 RBPMS IL6ST GNMT SPHKAP SLC25A30 ZNF644 IPO13 CHD3
EOLA2 TNFSF15 CD82 CDKN2B FOXD2 SFXN1 ZNRF2 ITM2C FSIP1 SEMA4A NAV1 RASEF GATAD2B PGPEP1 ABTB3 SLC35A5 LGALSL CEP112 SEC13 IGFBP7 NAV2 OAF DEFB109A TGFB2 SLC20A2
MAP3K5 SLC35G1 ACAD8 TUT7 GRM4 MEF2C PCSK4 TLN2 PSMD13 SLC29A1 GALNT18 AAK1 TOM1L2 STAMBPL1 ANO2 DYNLRB2 TM4SF1 FRMD4B PON1 MYL12B FRAT1 TG MARK2 PRKAA2 PTP4A2
SMTN SYNE1 BMP4 ODF1 KRT15 MBNL2 DUSP23 PPP1R3B APLF COLGALT2 NR1I3 FLT4 HOXB3 RND1 CSMD1 ECHDC3 GLI2 LAMA5 MYOG LRIG1 NRIP1 PHC2 LAPTM4A SPRY4 LIFR
CISH HSPA12B TGFBI ADAM19 RADIL CENPA TPRN MED4 LMNTD1 MITF RPL15 STARD13 OLFML2A FERMT1 PAN3 FGL1 VWA2 UVRAG CA12 RYR3 UBTD2 ACVR2A TMEM64 ASGR1 ZFHX3
PSMB10 FBLN2 MYO16 ABCG8 FOXK1 CELSR2 TAB2 PPP2R5C FGGY VLDLR DDO POLR2E LAMB1 APOA2 TRAM2 RPL3 CCDC42 TM4SF4 GPAM DCC RAI2 MCTP2 BCAR3 NIBAN1 IL17RB
TLE1 PLRG1 CALD1 MRTFA CLDN14 WDR83 BASP1-AS1 SERPIND1 AUTS2 IL12B ABCA7 TJP1 ANGPT4 DHX16 GPX3 KSR1 ADAM12 TIMP3 ANXA5 MMP19 ATF6 SCYL3 CERS1 EYA2 KCNA1
STEAP3 CDKN1A DPP4 ESAM FAXDC2 RAP2B PTMA RAMP2 BMP2K CHST11 IRF8 CPB2 DOK7 HMCES MED12L ZNF365 ARAP3 PLXNC1 DFFA ITFG2 PCMT1 THBS2 LEP TF LCOR
TOB1 SRP9 DHRS2 TM6SF2 PREX2 MGAT5 SCAF11 RAP1GAP ITGB3 SPP2 NTM SNCAIP SERPINB1 NME8 EML1 PTPRF FNDC1 FHIP1A PODXL PGCKA1 ACOT12 IRAG1 IPO5 MYO3A JAZF1
ASS1 CASP8 ABHD14A SLCO5A1 LOC284379 SRSF1 FNTB SERP2 MARVELD1 SMARCE1 BABAM2 ZNF106 TMEM144 TRABD2B TYMP CARD10 OPA3 BCL2 HDAC4 DDIT3 TXLNB PTK2B SDK1 CNTN2 EIF4EBP3
SLC7A10 TTLL5 GAS2 LCLAT1 LONRF1 PXK NCOA7 GNS SLC6A2 PLOD2 CDRT4 TNPO2 INTS6L NME1 CNN3 DNAJC15 DENND4C TUBA1A RGL1 TFPI2 SERTAD2 CRKL AREL1 CACNA2D1 NELL1
ME3 DNER CYP27A1 ICAM5 KRT78 SCOC THBD CSF2RA BCL3 CASR CDH5 CEACAM3 ELP3 MCUR1 SLC7A1 TRIM32 USP36 SIPA1L3 CRIP2 MTHFD1 ADGRA3 RERG TM9SF2 ELN MYB
GOT2 ABCA1 BCAN ILF3 KCNK2 TPM3 INSIG2 HEMK2 MICAL2 TIPE3 KRT18 SLC25A19 AFP RSPO1 TPRG1 PIK3CB DPYSL3 LRP1 BPHL TGFBRAP1 MFGE8 ADAMDEC1 IFNAR2 LMAN2L KCTD3
SYBU DCAF4 ZBTB37

Link: http://www.ncbi.nlm.nih.gov/gene/2099
